protein methylation
Rattus norvegicus, Gene Ontology annotations

The addition of a methyl group to a protein amino acid. A methyl group is derived from methane by the removal of a hydrogen atom.

Identifier: GO:0006479
Synonyms: protein amino acid methylation
Parent terms: is a protein alkylation; is a macromolecule methylation
Child terms with annotated genes: N-terminal protein amino acid methylation (1); peptidyl-lysine methylation (4); peptidyl-arginine methylation (2)
Aspect: biological process
Evidence codes: IDA direct assay

Genes annotated directly (2):
- Ilf3 (interleukin enhancer binding factor 3): acts upstream of or within, IDA PMID:10749851
- Prmt1 (protein arginine methyltransferase 1): acts upstream of or within, IDA PMID:10749851

Further genes annotated to more specific terms (6):
Smyd2, Ntmt1, Mettl18, Setd6, Ndufaf7, Atpsckmt
